# BORCS8-MEF2B (BORCS8-MEF2B readthrough)

Organism: Homo sapiens
Source: ChEA3 tissue library, skin
Content: genes co-expressed with the factor in samples of this tissue

Co-expressed genes (300):
BAD, ADISSP, MRPL12, LSM7, RPS28P7, SLC2A4RG, YDJC, NUBP2, MZT2B, MZT2A, MLST8, PRR7, TMEM141, SCAND1, SLC25A39, RP11-408P14.1, CCDC124, DDT, BAX, ZDHHC12, PPP1R14B, METTL27, POLE4, EMC6, NICOL1,
AC004967.7, B4GALT2, NRL, MANBAL, C19orf33, AC004556.1, YIF1A, GPX1, TSSC4, TUSC2, TSPAN17, PUSL1, DXO, FAM174C, DGCR6L, PPDPF, METTL26, MVB12A, PRELID1, RABAC1, SSNA1, AP2S1, ZNRD2, AC016700.6, EMD,
TMUB1, NSMF, RPS2P5, RPS19BP1, FASTK, RNF126, IRAK1, CCNO, DNPH1, PRR22, TAX1BP3, PRSS21, NHP2, URM1, COPE, PIN1, CTU2, ATP5F1D, POLD2, DCXR, MRPL11, ECSIT, ERI3, DDA1, DOHH,
SDF2L1, MPDU1, SRM, CLMB, TCEA2, RPS6KA4, CLPP, BANF1, MRPL38, C1orf122, ST6GALNAC4, NAA80, TNFRSF6B, TGM4, BBLN, JOSD2, SLC25A1, PHF5A, ELOF1, STX10, TNFSF9, TMEM238, RELL2, SUMO3, ISOC2,
RPS6KB2, MT1E, TIMM13, CPA2, NDUFAF8, ABHD16B, MRPS12, DEF8, ZNF511, C11orf68, CTB-60B18.23, BAK1, SLC25A6, HOMER3, FAU, SIVA1, CHLSN, STK16, DDN, GET3, JTB, RPS16, FBXL6, LAMTOR1, FDX2,
TRAPPC1, MRPL4, ZNHIT2, SHKBP1, HRAS, CARD19, GTPBP6, MRGBP, TRAF7, RHOD, PYCR3, SEC61B, HSF1, CCNQ, SGTA, ARL6IP4, RPLP1, PEX10, LAGE3, DDX49, SELENOH, MLF2, TMEM222, NABP2, GPR137,
TMEM191A, RAB5IF, NDUFB10, POMGNT1, RPS21, DPM2, POLR2E, NLE1, SDHAF1, NXT1, ZNF524, ZNF787, COX8A, BRMS1, FTSJ1, MRPL41, TNFRSF12A, SNAPC2, INO80E, RP1-199H16.6, MTFP1, ADRM1, PTGES2, VSTM2L, NPM3,
MRPL53, TMEM256-PLSCR3, RPLP0, C19orf47, ZNF593, ATP5MF, RNF167, ZFPL1, TMEM42, CISD3, PAM16, EIF3G, ZBTB45, PORCN, SYCE1L, LYLDT1, SPNS1, CTDNEP1, IZUMO4, NT5C, LMAN2, ECI1, FPGS, TRIP6, SNRNP25,
AKT1S1, AUP1, UQCC4, LSM10, BABAM1, TIMM10, RANGRF, METRN, ATG4D, ISCA1P4, MRPS24, DCTPP1, NOC4L, C19orf25, TSEN54, APRT, HOXD3, ZNF205, MYPOP, SERTAD1, SSBP4, NDUFA11, ELK1, DYNC2I2, KCTD17,
SLC52A2, TEN1, DNAL4, ZNF653, MRPL37, ITPA, PPP1CA, RBM42, ATF5, AC012314.1, AC012314.2, AC012314.3, AC012314.4, AC012314.5, AC012314.6, ACD, SHARPIN, FNDC4, ZFAND2A, ASL, R3HDM4, HSPBP1, RPL29, UBTD1, IMPDH1,
DUS3L, OVCA2, MT2A, POLR2J, DRD2, HIGD2A, BACC1, MYL6B, ARRDC1, KLF16, SERPINF2, SIRT6, GFER, FDXR, CRYGC, EIF4EBP1, RP11-577H5.5, WIZ, AC007325.4, UBE2J2, ZNF296, ERCC1, TOMM6, TSEN34, STUB1,
RGS19, MRPL52, MAF1, ETHE1, NDUFS8, MRPS34, RHBDD3, MIF, RP3-461F17.3, ADAT3, GUK1, BOLA3, PPP1R16A, UBALD1, RP11-763B22.3, AC004057.1, ZNF219, LKAAEAR1, NUDT18, ZNF358, TSSK6, MECR, SYT8, INO80B-WBP1, DRAP1
